GO term: nuclear export signal receptor activity
Species: Nakaseomyces glabratus CBS 138
Database: Gene Ontology annotations
Description: Combining with a nuclear export signal (NES) on a cargo to be transported, to mediate transport of a the cargo through the nuclear pore, from the nuclear lumen to the cytoplasm. The cargo can be either a RNA or a protein.
Identifier: GO:0005049
Synonyms: NES receptor
Parent terms: is a nucleocytoplasmic carrier activity
Aspect: molecular function
Evidence codes: IEA electronic annotation

Genes annotated directly (2):
- CAGL0I01782g: enables, IEA
- CAGL0B02189g: enables, IEA
